Factor: rgr (regular)
Species: Drosophila melanogaster
Database: GTRD 18.06
Method: at least one ChIP-seq meta-cluster of the factor in the promoter, -1000 to +100 bp from the transcription start site

Bound genes (621):
Ac13E Ac78C Acat1 Acsf2 Ada3 Adck1 Adk2 Aef1 Alp12 amon Ank2 anne anox AnxB10 aph-1 Apoltp app APP-BP1 Aptx aralar1 armi Art3 AsnS ASPP asRNA:CR42254
asRNA:CR43257 asRNA:CR44427 asRNA:CR45481 asRNA:CR45827 asRNA:CR45928 asRNA:CR46264 Atf3 Atg17 aus barc bark bbg bbx Bdp1 BEAF-32 Bgb Brf bru2 brwl bves bys C3G Cad96Cb CAH3 capu
CBP CG10237 CG10467 CG10555 CG10694 CG10802 CG10804 CG10958 CG10962 CG11041 CG1142 CG11436 CG11597 CG11655 CG11710 CG11892 CG11964 CG1208 CG12116 CG12118 CG12194 CG12316 CG12321 CG12643 CG12877
CG13016 CG13018 CG13082 CG13085 CG13390 CG13501 CG13516 CG13566 CG13631 CG13807 CG13921 CG13933 CG14100 CG14258 CG14434 CG14502 CG14629 CG14877 CG14965 CG15043 CG15172 CG15390 CG15646 CG15701 CG15747
CG15771 CG15784 CG15822 CG15905 CG1602 CG1607 CG1632 CG1635 CG16721 CG16762 CG17075 CG17294 CG17726 CG17778 CG1785 CG17896 CG17982 CG1812 CG18418 CG18480 CG18622 CG2003 CG2004 CG2246 CG2258
CG2816 CG2930 CG2993 CG3009 CG30411 CG3104 CG31076 CG31174 CG31431 CG31510 CG31808 CG31886 CG32100 CG32115 CG32512 CG3270 CG32767 CG33080 CG33116 CG33331 CG33332 CG3348 CG33514 CG34038 CG34056
CG34126 CG34206 CG34231 CG34289 CG34309 CG34316 CG3434 CG34355 CG3437 CG3527 CG3552 CG3588 CG3609 CG3625 CG3655 CG3919 CG4199 CG42542 CG42694 CG42699 CG4297 CG43102 CG4313 CG43658 CG43736
CG43814 CG44040 CG4408 CG44569 CG44774 CG44838 CG4496 CG45064 CG45065 CG45544 CG4586 CG4743 CG4860 CG5098 CG5160 CG5541 CG5611 CG5757 CG5758 CG5910 CG5946 CG6006 CG6178 CG6276 CG6330
CG6415 CG6428 CG6550 CG6565 CG7330 CG7342 CG7362 CG7379 CG7394 CG7536 CG7627 CG7694 CG7737 CG7943 CG8034 CG8079 CG8100 CG8142 CG8188 CG8420 CG8665 CG8892 CG8929 CG9004 CG9485
CG9522 CG9727 CG9815 CG9921 CG9981 chas chb Chchd2 chif Cht7 Cip4 cnc Cnep1r2 Cnx99A Coq7 cpo Cpr66D CR15345 CR33222 CROT Cyp1 Cyp310a1 Cyp6a2 D2hgdh DCP2
deltaCOP Den1 dhd Dic1 DNaseII dnc Dp Dp1 Dpit47 dpr14 dpr20 Drat Drip ds Dsp1 Duox dup Dus2 dx Dys E(spl)m2-BFM E(spl)m7-HLH E(z) ear eco
eEF1alpha1 egl eIF2Bbeta eIF5B eIF6 elav Elp6 Ent2 Eogt Fas2 FBgn0003328 FBgn0026370 FBgn0028336 FBgn0036999 FBgn0086030 FBgn0260441 FBgn0267912 Fbxl4 Fhos fkh Fmo-1 fng fray Fsn FucTA
FucTB fw Gapdh2 GIIIspla2 GILT2 GluRIIE Gmap goe Gprk2 GrlHz Gs2 GstT4 Helz Hem Hex-A Hexo2 Hmt4-20 Hnf4 hoe2 Hpf1 Hsp83 htk Idh3g Ids IleRS
imd Ino80 IntS6 Inx7 Irbp18 jbug Jheh1 Jwa Kah Kal1 Kank Karl kcc Kdm5 Kpc1 l(1)G0320 lark larp Ldh lin-52 Lip3 Lip4 lncRNA:CR31044 lncRNA:CR31840 lncRNA:CR32636
lncRNA:CR32660 lncRNA:CR33218 lncRNA:CR34335 lncRNA:CR42657 lncRNA:CR42794 lncRNA:CR43126 lncRNA:CR43399 lncRNA:CR43716 lncRNA:CR43940 lncRNA:CR44091 lncRNA:CR44149 lncRNA:CR44222 lncRNA:CR44421 lncRNA:CR44503 lncRNA:CR44547 lncRNA:CR44619 lncRNA:CR44651 lncRNA:CR44709 lncRNA:CR44723 lncRNA:CR44762 lncRNA:CR44763 lncRNA:CR44867 lncRNA:CR44895 lncRNA:CR44966 lncRNA:CR44971
lncRNA:CR45036 lncRNA:CR45277 lncRNA:CR45568 lncRNA:CR45595 lncRNA:CR45627 lncRNA:CR45650 lncRNA:CR45721 lncRNA:CR46061 lncRNA:flam loj lolal Lon Lpin Mad mal Mal-A5 MAPk-Ak2 Mcad Mcm2 Mec2 MED15 MED17 MED8 mei-P22 Mer
Mettl2 MFS10 MFS18 mgl Mgstl Mhcl mir-2491 mir-308 Miro mlt Mob2 Moe moody mri mrj MRP mRpL23 mRpL41 mRpL50 mRpS10 mRpS6 msi Msp300 Msr-110 Mtap
mthl5 Mtl MYPT-75D Nagk ND-75 ND-ASHI nebu nej Nepl19 Nepl20 NFAT Nhe3 ninaG nord nrv1 Ns2 olf186-M Orai org-1 Osi24 OtopLa out oxt p38a p53
P5CDh1 Pal1 Panx papi par-6 pasi1 Pax pbl pdgy Pdp Pdrg1 Pex14 Pex16 Pgant1 Pgm2a ph-p Phb2 Phyhd1 PIG-F PIG-G PIG-Q pigs Pih1D1 PNPase pod1
PolD2 pont POSH Poxm Ppa prage Ptpmeg2 px qsm Rab18 Rab39 Rab5 rdgC Rdh1 Reck Reg-5 regucalcin Reph RhoGAP19D RluA-1 rno Rnp4F RnrS RPA1 RpL10
RpL10Ab RpL17 RpL22 RpL32 RpL35 RpL38 RpL7A RpS10b RpS14b RpS15Aa RpS2 RpS21 RpS23 RpS28b RpS5a RpS6 Rrp6 Rsbp15 Rtca Rtel1 SCaMC scaRNA:MeU5-C46 scat SCOT sdk
Sdr sds22 Setd3 sgg sgll Sgs1 Sgs5 Sgt shep shop sick Sirt6 Sk1 Sk2 SkpA SLIRP1 sls slv sm smg Smyd3 snoRNA:Me28S-A774a snoRNA:Me28S-A774b snoRNA:Or-aca2 snoRNA:Psi18S-920
snoRNA:Psi28S-1232 Snx21 Sodh2 spi spidey Spn55B Spred spri Sptr Sptz Src64B ssx St2 stau stg Stt3A stwl su(w[a]) subdued sut1 Svil swa Syx1A Syx4 Tak1
Tango2 tank Ten-a Timp Tina-1 tmod tnc Tob Traf6 TRAM Trf4-1 Trmt6 tRNA:Gln-TTG-2-1 tRNA:Glu-CTC-3-1 tRNA:Ile-AAT-1-9 tRNA:Leu-CAA-2-2 trol TrxT Tsp26A Tsp29Fb Tsp42El Tsp42Eq Tsp42Er tst tsu
tth TTLL5 tutl twz U2af50 Ubr3 Ucp4A Ugalt Ugt302E1 Ugt302K1 UK114 usp Usp30 Vha68-2 vig2 Vps15 X11L Xe7 yin zf30C Zif
